# TG(18:2(9Z,12Z)/22:2(13Z,16Z)/22:5(4Z,7Z,10Z,13Z,16Z))

Organism: Homo sapiens
Source: Harmonizome dataset HMDB Metabolites of Enzymes
Set type: metabolite
Association: protein-metabolite associations by manual literature curation
Measurement: association by literature curation

Genes (34):
APOA1 APOA4 APOA5 APOB APOC3 APOE CD36 CEL CES1 CETP CPT1A CPT1B CPT2 DGAT1 DGAT2 LIPA LIPC LIPE LIPF LIPG LPL MGLL MOGAT1 MOGAT2 MOGAT3
MTTP P4HB PLB1 PNLIP PNLIPRP1 PNLIPRP2 PNPLA3 PNPLA4 SLC27A1

Link: http://www.hmdb.ca/metabolites/HMDB52703
